# 'de novo' GDP-L-fucose biosynthetic process

Organism: Sus scrofa
Source: Gene Ontology annotations
Aspect: biological process
Evidence codes: IBA biological aspect of ancestor; IEA electronic annotation; ISS sequence or structural similarity

The chemical reactions and pathways resulting in the formation of GDP-L-fucose from GDP-D-mannose via GDP-4-dehydro-6-deoxy-D-mannose, requiring the functions of GDP-mannose 4,6-dehydratase (EC:4.2.1.47) and GDP-L-fucose synthase (EC:1.1.1.271).

Genes annotated directly (3):
- SLC35C1 (solute carrier family 35 member C1): involved in, IEA
- GFUS (GDP-L-fucose synthase): involved in, IEA
- GMDS (GDP-mannose 4,6-dehydratase): involved in, ISS; IBA; IEA

Identifier: GO:0042351
Synonyms: 'de novo' GDP-L-fucose anabolism; 'de novo' GDP-L-fucose biosynthesis; 'de novo' GDP-L-fucose formation; 'de novo' GDP-L-fucose synthesis; GDP-L-fucose biosynthesis, de novo pathway; GDP-L-fucose biosynthetic process, de novo pathway
Parent terms: is a GDP-mannose metabolic process; is a GDP-L-fucose biosynthetic process
